Disease: severe congenital neutropenia
Species: Caenorhabditis elegans
Database: Alliance of Genome Resources disease annotations
Description: A neutropenia characterized by a maturation arrest of granulopoiesis at the level or promyelocytes and early onset of severe bacterial infections.
Identifier: DOID:0050590
Synonyms: congenital neutropenia; primary neutropenia; severe infantile genetic agranulocytosis; severe infantile genetic neutropenia
Parent terms: is a physical disorder; is a neutropenia
Child terms with annotated genes: autosomal dominant severe congenital neutropenia (2); severe congenital neutropenia 5 (1); severe congenital neutropenia 6 (1)
Evidence codes: IEA electronic annotation

Associated genes (4):
- pag-3 (Zinc finger protein GFI1 homolog pag-3): implicated via orthology, IEA based on Gfi1 (Mmu)
- sec-61.A (Translocon Sec61/SecY plug domain-containing protein): implicated via orthology, IEA based on SEC61A1 (Hsa)
- srpa-68 (Signal recognition particle subunit SRP68): implicated via orthology, IEA based on SRP68 (Hsa)
- copz-1 (putative coatomer subunit zeta): implicated via orthology, IEA based on COPZ1 (Hsa)

Further genes annotated to more specific terms (3):
F21D5.7, K05C4.2, vps-45
